Gene list: NCIH226
Species: Homo sapiens
Database: Harmonizome dataset CCLE Cell Line Gene CNV Profiles
Set type: cell line
Association: gene-cell line associations by copy number variation of gene across cell lines
Measurement: copy number variation by microarray

High copy number (16):
- CCND2 (cyclin D2)
- ARHGEF10 (Rho guanine nucleotide exchange factor 10)
- BEND5 (BEN domain containing 5)
- RPL23AP7 (ribosomal protein L23a pseudogene 7)
- ASGR2 (asialoglycoprotein receptor 2)
- FAM238C (family with sequence similarity 238 member C)
- NUTM2A-AS1 (NUTM2A antisense RNA 1)
- AGBL4 (AGBL carboxypeptidase 4)
- RBL2 (RB transcriptional corepressor like 2)
- KIR2DS4 (killer cell immunoglobulin like receptor, two Ig domains and short cytoplasmic tail 4 (gene/pseudogene))
- KIR3DL2 (killer cell immunoglobulin like receptor, three Ig domains and long cytoplasmic tail 2)
- RFLNB (refilin B)
- KRT34 (keratin 34)
- NKAIN2 (sodium/potassium transporting ATPase interacting 2)
- CFAP97D1 (CFAP97 domain containing 1)
- ZEB1 (zinc finger E-box binding homeobox 1)

Low copy number (1121):
EIF5A2 SLC2A2 MIR569 NR5A2 PRSS38 ABCB10 RNF187 DUSP5P1 ACTA1 NUP133 LBR TAF5L URB2 SPHAR RAB4A STUM BAP1 PHF7 SLC15A4 ANKRD26P3 CCSAP SRP9 ACBD3 LIN9 MIXL1
LEFTY1 PYCR2 SDE2 LEFTY2 PGBD5 ZNF625 ZNF44 CAPN9 ZNF136 C1orf198 ZNF625-ZNF20 FBXO28 DEGS1 MIR4742 WDR26 CNIH4 MIR320B2 LINC02817 RPL22L1 HHIPL2 TAF1A CCDC185 BROX FAM177B MIA3
AIDA BFSP2 TF CDV3 UBA5 NPHP3 ACKR4 CEP63 KY ANAPC13 MIR4788 AMOTL2 RYK COA6 WNT9A MIR5008 GJC2 IBA57 GUK1 C1orf35 MIR3620 MRPL55 WNT3A ARF1 TRIM17
H2BC26 H2AC25 H3-4 MIR4666A ITPKB PSEN2 H3-3A MIR4671 EXOC8 SNRPD2P2 SPRTN TTC13 MIR1182 FAM89A ARV1 GNPAT LOC149373 CAPN8 NVL JMJD4 ZNF847P LOC100130093 SNAP47 TRIM67 FSAF1
MIR664A SNORA36B DUSP10 MIR215 MIR194-1 IARS2 BPNT1 DNAJC13 HLX CNOT9 STK36 TTLL4 RNF25 SLC11A1 VIL1 CTDSP1 MIR26B PLCD4 ZNF142 USP37 BCS1L TMEM132D MIR4753 RBM34 LINC01132
P2RY13 IRF2BP2 TRIM11 LINC01354 MTARC2 COQ8A AGT TSNAX LINC00582 COG2 SLITRK3 ANKRD30BP2 SLC30A10 CXCR2 CXCR1 CATIP TMBIM1 CNIH3 KCNMB2 GPBAR1 AAMP PNKD B3GALNT2 GGPS1 TBCE
MIR1537 ARID4B ZMAT3 P2RY12 PARP1 DISC2 WDR12 CARF CHCHD3 CAPN2 TP53BP2 SLC25A1 EMILIN2 NPHP3-AS1 LYPLAL1 EPRS1 MIR551B CXCR2P1 RUFY4 ARPC2 ERO1B LGALS8-AS1 HEATR1 NID1 GNG4
LYST ERC2 LINC00210 LINC00184 TOPBP1 TPRG1 MED12L MAP3K21 ENAH MIR4427 KCNK1 MAP10 LOC100507140 BZW1 SI ICA1L MTUS2 NEK2 RCOR3 LINC00467 SERTAD4 SERTAD4-AS1 RPS7P5 BATF3 ANGEL2
VASH2 FLVCR1-DT FLVCR1 TATDN3 SNORD11 NOP58 SNORD70 SNORD11B TLR5 TGFB2-AS1 RRP15 MAP1LC3C EXO1 MIR5002 ROPN1 CCDC14 SATB2-AS1 SATB2 PDCD10 LRRC77P ZBBX SERPINI2 GOLIM4 EDARADD RPS6KC1
CHML OPN3 MTARC1 AOX1 MAIP1 CD28 RPL37A IGFBP5 HYCC2 CFLAR CFLAR-AS1 ZNF678 TNIK LINC01139 LGALS8 UMPS LINC01249 TNS1 TARBP1 KCTD18 DNAH14 KMO RPE MYL1 EPHX1
FAM117B TYW5 MAP2 CRYGA IDH1-AS1 IDH1 PLEKHM3 MIR4775 FZD5 METTL21A CRYGB CRYGC CRYGD CCNYL1 CLTCL1 SYT14 TRAF5 MIR3122 DTL SLC30A1 RD3 LOC200726 ADAM23 EEF1B2 SNORA41
SNORD51 ATF3 GARIN4 PACC1 NENF SNORA16B PPP2R5A NSL1 MIR3130-1 MIR3130-2 GOLGB1 IQCB1 CD86 KPNA1 WDR5B FAM162A XRCC5 TMEM169 PECR LINC01963 FN1 ATIC KCTD3 FH LYPLAL1-AS1
SERPINI1 WDR49 TMEM63A MTR SGO2 AOX2P SPATS2L LINC00538 PROX1 TNP1 IGFBP2 CTLA4 ICOS NDUFB3 CASP10 ORC2 ITGB5 NIF3L1 CLK1 PPIL3 SUMO1 OBSCN CMKLR2 NTPCR KANSL1L
ACADL TEX55 CREB1 COX17 NR1I2 CFAP91 FASTKD2 UPK1B B4GALT4 SNTG1 INTS7 NDUFS1 GCSHP3 AURKAP1 NRP2 FZD7 GREM2 MIR211 MDH1B LOC283710 MIR548F2 MTMR10 FAN1 MIX23 CSTA
EAF2 SLC15A2 PARP9 ILDR1 CASR TGFB2 MIR198 LRRC58 RABL3 NDUFB4 HGD RNU5F-1 STXBP5L MARK1 C1orf115 LOC100130451 TRAK2 CASP8 STRADB TMEM237 C2orf69 PTH2R CDK15 ARGFX SUSD4
PIKFYVE SIPA1L2 CYP20A1 LANCL1 C2orf80 LOC100507443 ZDBF2 POPDC2 CPO ZP4 MIR21 LPGAT1 INO80D RAB3GAP2 KLF13 HCLS1 VWC2L-IT1 LINC01192 UNC80 CENPF NPHP3-ACAD11 ACAD11 SMYD2 DISP2 PHGR1
ANKRD63 PAK6-AS1 CCDC9B PAK6 PLCB2 MPP4 DLL4 VPS18 CHAC1 RHOV LOC100130331 CCDC88C ABI2 IGSF11-AS1 MIR4776-2 MIR4776-1 GSK3B MIR2355 CD80 TMEM39A TIMMDC1 POGLUT1 ADPRH GALNT2 GOLGA8EP
SPINT1 FAM135B ELL3 PIN4P1 SERF2 MIR1282 SERINC4 HYPK SERF2-C15ORF63 VWC2L BARD1 LOC100289656 CATSPERT WHAMMP2 MYLK HERC2P10 RAPH1 FLACC1 LINC00607 ALS2 FGD4 SMARCAL1 IVD KNSTRN MIR3123
NSMCE3 GREM1 SCG5 ARHGAP11A CHST14 BAHD1 MRPL42P5 RPUSD2 BUB1B SRP14 SRP14-DT THBS1 PKIB TESC GPR156 TMCO5A FSTL1 CPS1-IT1 CPS1 IGSF11 PLA1A PPP1R14D KCNK2 LINC02915 PDIA3
CATSPER2P1 POLQ CHRM3 ZSCAN29 LCMT2 MAPDA TUBGCP4 EPB42 BMPR2 WDR76 MFAP1 GTF2E1 LINC00221 GSTT4 TMEM108 DIRC3 LTK KNL1 GCHFR RAD51-AS1 RMDN3 DNAJC17 ZFYVE19 RAD51 C15orf62
RPAP1 EGLN1 GPR176 MAP1A JMJD7 PLA2G4B JMJD7-PLA2G4B MIR4310 CDC73 ZNF185 SLC35F3 HERC2P9 SPATA17 EXD1 MAN1C1 LPCAT4 NUTM1 EMC4 MIR627 FTCDNL1 STARD9 CDAN1 TTBK2 HAUS2 LRRC57
SNAP23 ZNF106 CAPN3 ARHGAP31 CCNDBP1 TMEM62 INO80 NDUFAF1 OIP5-AS1 CHP1 PTRH2 RHOU CYREN TMEM140 CALD1 WDR64 EMC7 PGBD4 BPGM AKR1B10 AKR1B15 TMCO5B RASGRP1 LINC02694 TSLIG3B
ITPKA CCDC32 TYRO3 BMF FSIP1 TP53BP1 STRA8 SPRED1 IKZF2 ACTC1 GJD2 KCNH1 TMEM87A GANC VPS39 WDR91 UBR1 TGM7 NOP10 RTF1 NUSAP1 OIP5 OTUD7A VTCN1 FRMD5
AGBL3 CHRM5 GABRA5 PWAR1 SNORD115-1 SNORD115-2 SNORD116-8 SNORD116-6 SNORD116-25 SNORD116-27 SNORD116-21 SNORD116-10 SNORD116-12 SNORD116-24 SNORD116-26 SNORD116-22 SNORD116-23 SNORD116-28 SNHG14 SNORD116-4 SNORD116-1 SNORD116-20 SNORD116-19 SNORD116-18 SNORD116-11
SNORD116-13 SNORD116-15 SNORD116-14 SNORD116-17 SNORD116-16 SNORD64 SNORD107 SNORD108 PWARSN PWAR5 SNURF SNORD115-3 NPAP1 MKRN3 MIR4508 NDN SNORD115-47 SNORD115-42 SNORD115-45 SNORD115-44 SNORD115-41 SNORD115-23 SNORD115-22 SNORD115-25 SNORD115-24
SNORD115-26 SNORD115-28 SNORD115-40 SNORD115-48 SNORD115-37 SNORD115-33 SNORD115-30 PWAR4 SNORD115-34 SNORD115-35 SNORD115-38 SNORD115-39 SNORD115-31 SNORD115-32 MGA MIR626 MAPKBP1 CHGB LOC643406 TBL1X PROKR2 PCNA PCNA-AS1 TMEM230 SLC12A6
SNORD116-5 SNORD116-7 SNORD116-2 PLA2G4D SNORD116-9 SNORD116-3 ROCK2 TOMM20 SNORA14B MIR3942 TJP1 TRMT6 BAG1 SPINK4 PPIP5K1 ARHGAP29 NFX1 TGM5 AQP7 ABCA12 PDCD6IPP2 GOLGA6L7 CHMP5 LINC00929 EGFEM1P
SNORD116-29 MAGEL2 MIR760 GCLM SNORD115-20 SNORD115-27 GPR137B DNAJA1 DNTTIP2 GPCPD1 NEGR1-IT1 ZNF770 SMU1 NETO1 LINC01433 SLC23A2 ADRA1D PRNT PRNP PRND MIR3917 STMN1 KATNBL1 BMP2 BTBD3
LILRB3 ANP32AP1 MIR4510 SEL1L2 LILRA6 NDUFAF5 ESF1 CRLS1 CSNK1A1P1 LRRN4 MCM8 CCDC107 SIT1 RMRP ARHGEF39 MREG TESK1 MIR4667 CD72 CIMIP2B CREB3 TLN1 TPM2 CA9 CKMT1B
TNNI3K MSMP GBA2 NPR2 RGP1 SPAG8 FAM221B HINT2 HRCT1 SPAAR OR13J1 TMEM8B OR2S2 PIK3CA TSNAX-DISC1 DISC1 AQP3 SNORD115-14 SNORD115-16 SNORD115-17 SNORD115-21 SNORD115-18 SNORD115-19 SNORD115-15 SNORD115-13
PPP1R3A SHLD1 PWRN1 EIF2AK4 DCAF12 HAO1 TMX4 SPTBN5 SUGT1P1 ANKRD18B LINC00658 ATP8B5P PAFAH2 B4GALT1 SNAP25 ANKEF1 LAMP5 UBE3A ANXA2P2 PRSS3 PTENP1 MIR103B2 MIR103A2 PWRN2 PANK2
ISM1-AS1 TGM6 ZNF343 SNORD119 SNRPB MIR1292 NOP56 SNORD86 SNORD57 SNORA51 SNORD110 SNORD56 CPXM1 C20orf141 PCED1A TMEM239 DDRGK1 SLC4A11 FASTKD5 UBOX5-AS1 UBOX5 AVP OXT MRPS26 GNRH2
FBXO40 WHAMMP3 DPH6 MIR4715 GOLGA8IP LRRIQ3 FPGT-TNNI3K GFRA4 PDYN SLC44A3 UBAP1 SNORD21 RPL5 SNORA66 MYORG SPMIP6 NUDT2 CNOT4 SPATA31F2P DNAJB5 FANCG ATOSB VCP STOML2 PIGO
SPATA31G1 SPATA31F1 CCL21 NOL6 CCL19 CCL27 IL11RA CNTFR-AS1 PHF24 CDS2 AQR MKKS ISM1 SPEF1 CENPB LZTS3 LOC339593 ITPA VPS16 JAG1 SNORD121A ADAM33 TASP1 FAM110A CXCR6
TUBGCP5 FKBP1A RAD21L1 KIF24 ENHO DNAI1 FAM219A FERMT1 CDC25B RPP25L UNC13B SIRPD AP5S1 SIGMAR1 GALT DIPK1A RNF24 SMOX APTX CCIN SPMIP5 PNLIP PNLIPRP1 PNLIPRP2 NIPA1
PNLIPRP3 CCDC172 VAX1 MIR3663 GNE CDIN1 TGM3 ADISSP ATRN IDH3B DNAAF9 EBF4 EMX2 EMX2OS CCR9 AVEN SIGLEC1 RECK LOC100289473 SDCBP2-AS1 FKBP1A-SDCBP2 SDCBP2 SIRPA NSFL1C SIRPB2
STK35 MIR3941 PLEKHA1 ARMS2 NSMCE4A ATE1 LZTFL1 SNPH TMEM74B PSMF1 PCNX2 MARCHF4 NANOS1 PRLHR FAM204A NUP205 TIAL1 BAG3 INPP5F MIR4682 MCMBP RNF38 EHD4 CLTA ENO4
HSPA12A MIR2110 TDRD1 MIR4483 PLEKHS1 DCLRE1A NHLRC2 ADRB1 CASP7 PLA2G4E SIRPG PDZD8 HSPA12B TRPM1 DMBT1L1 SNAP25-AS1 PTPRA UBE2R2 C10orf88 FAM24A FAM24B LOC399815 APBA2 BTBD16 RUSC2
SLC6A20 DCTN3 ARID3C EXTL1 SNORD115-43 SNORD115-29 SNORD115-36 SNORD115-11 SLC52A3 C20orf202 SNORA19 PRDX3 RAB11FIP2 LMO7 GPAM RASSF2 TCF15 SRXN1 PAK5 MELK SEC23IP SHTN1 KCNK18 HABP2 TRUB1
FHIP2A VWA2 TMC2 C10orf120 DYTN SLX4IP TMEM215 IKZF5 PSTK CUZD1 LOC283683 FAM24B-CUZD1 FLRT3 TACC2 VMP1 GOLGA8T EIF3A ARHGAP11B SFXN4 MIR4681 DENND10 CACUL1 CNTFR TAF1L CSNK2A1
ZDHHC6 MIR4540 MIR4475 GFRA1 BCAR3 NRAP NIPA2 BUB3 HMX2 UBAP2 WDR11 ACTN2 SNORD115-4 ESRRG ANGPT4 GOLGA8S NRSN2 SLC18A2 SCRT2 GLIPR2 EPHB1 SPTLC3 OAT ABRAXAS2 CALY
MIR3944 FUOM PRAP1 ECHS1 ZNF511 SPRN TUBGCP2 GPR26 TEX36-AS1 GOLGA6L1 HHAT WDR11-DT HERC2 ACSL5 DEFB129 PLCB4 DEFB128 DEFB125 TRIB3 RBCK1 DEFB132 ZCCHC3 C20orf96 TBC1D20 SOX12
MIR4295 LINC01164 BNIP3 PPP2R2D TECTB LINC01168 NKX1-2 UNC5C EEF1AKMT2 FAM53B ADAM8 KCNQ5 HMX3 SCART1 ACADSB CHST15 ZRANB1 FLJ37035 TEX36 MMP21 LOC283038 EDRF1 MIR4296 NKX6-2 CHRNA7
DEFB126 MIR378C RSPO4 CCDC186 AFAP1L2 ADGRA1 PWWP2B LINC02870 UROS MIR4484 BCCIP PLA2G4F LRRC27 SNORD115-6 LOC100288637 OCA2 FGFR2 FMN1 FYCO1 EBLN3P TOPORS TZMP1 NDUFB6 GRHPR MIR4476
ATP10A VENTX MIR202 KNDC1 UTF1 DHX32 CATSPER2 CPXM2 SNORD115-7 PUS7 RGS10 SNCAIP STRC CYFIP1 PAOX DPYSL4 SNRPN RGS7 ABLIM1 PLCL1 USH2A
